Organism: Rattus norvegicus
Source: Rat Genome Database disease ontology annotations
Evidence codes: ISO sequence orthology

Genes annotated directly (1):
- Isca1 (iron-sulfur cluster assembly 1): ISO from OMIM; ISO from ClinVar PMID:25741868

Disease: multiple mitochondrial dysfunctions syndrome 5
A multiple mitochondrial dysfunctions syndrome that is characterized by progressive neurologic deterioration beginning in early infancy, with affected individuals having no psychomotor development and early-onset seizures with neurologic decline and spasticity, and has material basis in autosomal recessive inheritance of homozygous mutation in the iron-sulfur cluster assembly 1 gene on chromosome 9q21.
Identifier: DOID:0080274
Synonyms: MMDS5
Parent terms: is a autosomal recessive disease; is a multiple mitochondrial dysfunctions syndrome
